Organism: Homo sapiens
Source: Harmonizome dataset DisGeNET Gene-Disease Associations
Set type: disease
Association: gene-disease associations curated from genetic association studies
Measurement: genetic association by data aggregation from genome-wide association and other genetic association studies

Genes (10):
SPN, LEF1, MYB, CTNNB1, TP53, PIK3CG, PIK3CA, PIK3CB, PIK3CD, TLE1

Gene set: Basal Cell Adenocarcinoma Of Salivary Gland
Link: https://www.disgenet.org/browser/0/1/0/C2243086
